Cell type: Enteroendocrine cell, Intestine, Invasive adenocarcinoma
Species: Mus musculus
Database: CellMarker 2.0
Cell Ontology: CL:0000164
Papers: Tumor-initiating stem cell shapes its microenvironment into an immunosuppressive barrier and pro-tumorigenic niche. Cell reports 2021 (PMID 34496236)
Tissue: Intestine
Condition: Invasive adenocarcinoma

Marker genes (1):
- Chga (chromogranin A): experiment (PMID 34496236)
